MARK4 (Homo sapiens): relations recorded in curated interaction databases

MARK4 interacts with ACTA1 (BioGRID) [PMID 14594945]; AKT1 (BioGRID) [PMID 34941261]; APLNR (IntAct/BioGRID) [PMID 28298427]; APLP2 (IntAct) [PMID 32814053]; APP (IntAct) [PMID 32814053]; ARHGEF2 (IntAct/BioGRID) [PMID 14676191]; CDC42 (BIND/IntAct/BioGRID/HPRD) [PMID 14676191]; CSNK1D (IntAct) [PMID 32814053]; CUL4A (BioGRID) [PMID 32235678]; CYFIP1 (IntAct/BioGRID) [PMID 14676191]; CYFIP2 (BioGRID) [PMID 14676191]; DOCK7 (IntAct/BioGRID) [PMID 14676191]; DRG1 (BioGRID) [PMID 35271311]; FKBP5 (BioGRID) [PMID 35271311]; FTL (BioGRID) [PMID 33961781]; HGS (BioGRID) [PMID 19019082]; HNRNPK (IntAct/BioGRID) [PMID 25416956]; HPS6 (IntAct/HPRD) [PMID 16169070]; HSPA1A (HPRD) [PMID 16306228]; HSPA1B (HPRD) [PMID 16306228]; HSPA4 (BioGRID) [PMID 14594945]; KCNE3 (BioGRID) [PMID 33961781]; KCTD20 (IntAct/BioGRID) [PMID 14676191]; KHDRBS3 (IntAct/BioGRID) [PMID 25416956]; KRT31 (IntAct/BioGRID) [PMID 25416956].
MARK4 interacts with KRT40 (IntAct/BioGRID) [PMID 25416956]; LYN (IntAct) [PMID 32814053]; MANSC1 (IntAct/BioGRID) [PMID 28514442, 33961781]; MAP2 (BioGRID/HPRD) [PMID 14594945]; MAP4 (BioGRID/HPRD) [PMID 14594945]; MAPT (IntAct/BioGRID) [PMID 14594945, 23666762]; MARK1 (HPRD) [PMID 16306228]; MARK2 (BioGRID/HPRD) [PMID 16306228, 19615732]; MARK3 (IntAct/BioGRID/HPRD) [PMID 16306228, 32707033, 35271311]; MED20 (IntAct/BioGRID) [PMID 32296183]; MTCL1 (IntAct/BioGRID) [PMID 14676191]; MTCL2 (IntAct/BioGRID) [PMID 14676191]; MTUS2 (IntAct/BioGRID) [PMID 25416956]; MYBBP1A (IntAct/BioGRID) [PMID 14676191]; MYH10 (BioGRID) [PMID 14594945]; MYH9 (BioGRID) [PMID 14594945]; MYO18A (IntAct/BioGRID) [PMID 14676191]; NEDD4 (BioGRID) [PMID 19953087]; NLRP3 (BioGRID) [PMID 28656979, 31167564]; NOTCH2NLA (IntAct/BioGRID) [PMID 25416956]; NUAK1 (HPRD) [PMID 18254724]; ODF2 (BioGRID) [PMID 23400999]; PARD6A (BioGRID) [PMID 14676191]; PARD6G (IntAct) [PMID 14676191]; PIPSL (BioGRID) [PMID 33961781].
MARK4 interacts with PNMA1 (BIND/IntAct/BioGRID/HPRD) [PMID 14676191]; PNMA2 (IntAct/BioGRID) [PMID 14676191, 33961781]; PPP2CB (IntAct/BioGRID) [PMID 14676191]; PPP2R1A (IntAct/BioGRID) [PMID 14676191]; PRKAA1 (BioGRID) [PMID 16306228]; PRKCG (HPRD) [PMID 14676191]; PRKCI (BIND/IntAct/BioGRID/HPRD) [PMID 14676191, 26346160]; PRNP (IntAct/BioGRID) [PMID 18482256]; PRPF40A (BioGRID) [PMID 35271311]; PSMC3 (IntAct/BioGRID) [PMID 28514442]; PTBP1 (BioGRID) [PMID 25578778]; PTGES3 (BioGRID) [PMID 33961781]; PYCARD (BioGRID) [PMID 28656979]; RBM25 (BioGRID) [PMID 35271311]; RNF41 (IntAct/BioGRID) [PMID 14676191]; RPIA (IntAct/BioGRID) [PMID 28514442]; RPTOR (BioGRID) [PMID 23184942]; SLC31A1 (BioGRID) [PMID 33961781]; SMARCA4 (IntAct/BioGRID) [PMID 14676191]; STK11 (BIND/IntAct/BioGRID) [PMID 14676191]; TOP3B (BioGRID) [PMID 35748872]; TRIM25 (BioGRID) [PMID 29117863]; TRIM66 (BioGRID) [PMID 31753913]; TUBA1A (IntAct/BioGRID) [PMID 14594945]; TUBA4A (HPRD) [PMID 14594945].
MARK4 interacts with TUBB (IntAct/BioGRID/HPRD) [PMID 14594945]; TUBG1 (IntAct/BioGRID/HPRD) [PMID 14594945, 14676191]; USP21 (BioGRID) [PMID 19615732]; USP7 (IntAct/BioGRID) [PMID 14676191]; USP9X (IntAct/BioGRID/HPRD) [PMID 14676191, 16306228, 18254724]; YWHAB (HPRD) [PMID 14676191]; YWHAE (IntAct/BioGRID/HPRD) [PMID 16306228, 35271311]; YWHAG (IntAct/BioGRID) [PMID 36931259]; YWHAH (BIND/IntAct/BioGRID/HPRD) [PMID 14676191, 16959763, 36931259]; YWHAZ (IntAct/BioGRID/HPRD) [PMID 14676191, 16306228, 35271311].